# channel regulator activity (GO:0016247)

Organism: Homo sapiens
Source: miEAA, GO Annotations indirect mature

microRNAs (185):
hsa-let-7b-5p, hsa-let-7c-5p, hsa-let-7d-5p, hsa-miR-1226-3p, hsa-miR-1234-3p, hsa-miR-1237-3p, hsa-miR-1245a, hsa-miR-1248, hsa-miR-1260b, hsa-miR-1272, hsa-miR-1273h-5p, hsa-miR-1279, hsa-miR-1303, hsa-miR-143-5p, hsa-miR-1827, hsa-miR-1911-3p, hsa-miR-193b-5p, hsa-miR-197-3p, hsa-miR-200b-3p, hsa-miR-200c-3p, hsa-miR-203b-3p, hsa-miR-204-5p, hsa-miR-205-3p, hsa-miR-211-5p, hsa-miR-2114-3p,
hsa-miR-2117, hsa-miR-216b-3p, hsa-miR-223-3p, hsa-miR-224-5p, hsa-miR-26b-3p, hsa-miR-26b-5p, hsa-miR-30b-3p, hsa-miR-30c-1-3p, hsa-miR-30c-2-3p, hsa-miR-3120-5p, hsa-miR-3124-3p, hsa-miR-3140-5p, hsa-miR-3161, hsa-miR-3163, hsa-miR-3173-3p, hsa-miR-3182, hsa-miR-3187-3p, hsa-miR-329-3p, hsa-miR-335-5p, hsa-miR-34b-3p, hsa-miR-3614-5p, hsa-miR-3615, hsa-miR-362-3p, hsa-miR-3650, hsa-miR-3663-5p,
hsa-miR-3664-3p, hsa-miR-3679-3p, hsa-miR-3682-3p, hsa-miR-3689a-3p, hsa-miR-3689b-3p, hsa-miR-3689c, hsa-miR-3690, hsa-miR-371a-5p, hsa-miR-371b-5p, hsa-miR-372-5p, hsa-miR-373-5p, hsa-miR-378a-3p, hsa-miR-378a-5p, hsa-miR-378b, hsa-miR-378c, hsa-miR-378d, hsa-miR-378e, hsa-miR-378f, hsa-miR-378h, hsa-miR-378i, hsa-miR-3929, hsa-miR-3938, hsa-miR-3941, hsa-miR-422a, hsa-miR-4252,
hsa-miR-4254, hsa-miR-4258, hsa-miR-4273, hsa-miR-4279, hsa-miR-429, hsa-miR-4433a-3p, hsa-miR-4435, hsa-miR-4438, hsa-miR-4452, hsa-miR-4478, hsa-miR-4635, hsa-miR-4649-3p, hsa-miR-4652-3p, hsa-miR-466, hsa-miR-4665-3p, hsa-miR-4672, hsa-miR-4680-3p, hsa-miR-4695-5p, hsa-miR-4697-3p, hsa-miR-4701-5p, hsa-miR-4722-5p, hsa-miR-4743-3p, hsa-miR-4755-3p, hsa-miR-4755-5p, hsa-miR-4768-3p,
hsa-miR-4768-5p, hsa-miR-4786-3p, hsa-miR-483-5p, hsa-miR-485-5p, hsa-miR-5006-3p, hsa-miR-500b-3p, hsa-miR-510-5p, hsa-miR-512-5p, hsa-miR-5193, hsa-miR-520d-5p, hsa-miR-524-5p, hsa-miR-526b-5p, hsa-miR-548c-3p, hsa-miR-548s, hsa-miR-5585-3p, hsa-miR-5586-3p, hsa-miR-5690, hsa-miR-578, hsa-miR-580-5p, hsa-miR-588, hsa-miR-599, hsa-miR-603, hsa-miR-6131, hsa-miR-616-5p, hsa-miR-623,
hsa-miR-627-3p, hsa-miR-640, hsa-miR-6499-3p, hsa-miR-6500-3p, hsa-miR-6504-3p, hsa-miR-6513-3p, hsa-miR-6514-3p, hsa-miR-652-3p, hsa-miR-660-3p, hsa-miR-665, hsa-miR-6729-3p, hsa-miR-6740-3p, hsa-miR-6740-5p, hsa-miR-6749-3p, hsa-miR-6758-3p, hsa-miR-6766-3p, hsa-miR-6779-5p, hsa-miR-6780a-5p, hsa-miR-6788-5p, hsa-miR-6790-3p, hsa-miR-6807-5p, hsa-miR-6808-5p, hsa-miR-6809-3p, hsa-miR-6817-3p, hsa-miR-6821-3p,
hsa-miR-6832-3p, hsa-miR-6832-5p, hsa-miR-6833-3p, hsa-miR-6843-3p, hsa-miR-6845-3p, hsa-miR-6848-3p, hsa-miR-6849-3p, hsa-miR-6868-3p, hsa-miR-6873-3p, hsa-miR-6884-5p, hsa-miR-6888-3p, hsa-miR-6891-5p, hsa-miR-6893-5p, hsa-miR-6894-3p, hsa-miR-6895-3p, hsa-miR-7-5p, hsa-miR-7107-5p, hsa-miR-7108-3p, hsa-miR-7109-3p, hsa-miR-7110-3p, hsa-miR-7151-3p, hsa-miR-7156-5p, hsa-miR-7158-3p, hsa-miR-7160-5p, hsa-miR-765,
hsa-miR-766-5p, hsa-miR-8079, hsa-miR-8080, hsa-miR-8485, hsa-miR-887-5p, hsa-miR-92a-3p, hsa-miR-92b-5p, hsa-miR-935, hsa-miR-940, hsa-miR-95-5p
